Organism: Mus musculus
Source: miEAA, miRWalk GO mature

microRNAs (9):
- mmu-miR-106b-5p
- mmu-miR-134-5p
- mmu-miR-136-5p
- mmu-miR-17-5p
- mmu-miR-20a-5p
- mmu-miR-26a-5p
- mmu-miR-30e-5p
- mmu-miR-340-5p
- mmu-miR-9-5p

microRNA set: GO0060235 lens induction in camera type eye
